microRNA set: ACGGCGG
Species: Mus musculus
Database: miEAA, miRBase Seed family mature

microRNAs (1):
mmu-miR-6241
